Structure: IL2DL
Species: Caenorhabditis elegans
Database: WormBase anatomy annotations
Description: Inner labial neuron
Identifier: WBbt:0004545
Parent terms: is a IL2 neuron; is a head neuron; part of IL sensillum dorsal left; part of anterior ganglion (post)

Genes expressed here (60):
- ace-3 (Carboxylic ester hydrolase): WBPaper00049020 | enriched, WBPaper00061340
- ace-4 (Carboxylic ester hydrolase): WBPaper00049020
- arrd-4 (Arrestin C-terminal-like domain-containing protein): WBPaper00060815
- asic-2 (Degenerin-like protein asic-2): WBPaper00053550 | enriched, WBPaper00061340; WBPaper00061651; WBPaper00065841
- ccpp-1 (Cytosolic carboxypeptidase 1): WBPaper00040278
- cfi-1 (AT-rich interactive domain-containing protein cfi-1): WBPaper00005226 | enriched, WBPaper00061340; WBPaper00061651; WBPaper00065841
- cha-1 (Choline O-acetyltransferase): WBPaper00044605
- che-2 (WD_REPEATS_REGION domain-containing protein): WBPaper00003761 | enriched, WBPaper00061340; WBPaper00065841
- cho-1 (High-affinity choline transporter 1): WBPaper00044605; WBPaper00049020 | enriched, WBPaper00061651
- cil-7 (CILiary localization): WBPaper00046900 | enriched, WBPaper00061340; WBPaper00061651; WBPaper00065841
- clhm-1 (Calcium homeostasis modulator protein): WBPaper00043972 | enriched, WBPaper00061651; WBPaper00065841
- daf-1 (Cell surface receptor daf-1): WBPaper00004282
- daf-19 (RFX-like transcription factor daf-19): WBPaper00037652 | enriched, WBPaper00061340; WBPaper00061651
- daf-25 (Dauer abnormal formation protein 25): WBPaper00037836
- daf-37 (G-protein coupled receptor daf-37): WBPaper00041157
- daf-38 (G-protein coupled receptor daf-38): WBPaper00041157
- ddn-1 (Protein containing ALS2cr12 (ALS2CR12) signature): WBPaper00053550
- des-2 (Acetylcholine receptor DES-2-like protein;Acetylcholine receptor subunit alpha-type des-2): WBPaper00003338
- dma-1 (LRRCT domain-containing protein): WBPaper00060449
- dop-3 (Dopamine receptor 3): WBPaper00060815
- dop-6 (G-protein coupled receptors family 1 profile domain-containing protein): WBPaper00050525; WBPaper00060815
- dyf-3 (Clusterin-associated protein 1 homolog): WBPaper00024960 | enriched, WBPaper00061340; WBPaper00061651; WBPaper00065841
- egl-2 (Potassium voltage-gated channel protein eag): WBPaper00003771 | enriched, WBPaper00061340; WBPaper00065841
- enpp-1 (Ectonucleotide pyrophosphatase/phosphodiesterase C27A7.1;NUC domain-containing protein): WBPaper00062669
- exc-7 (RRM domain-containing protein): WBPaper00058767 | enriched, WBPaper00061340
- gcy-19 (Guanylate cyclase): WBPaper00027174
- klp-6 (Kinesin-like protein): WBPaper00025021; WBPaper00060815 | enriched, WBPaper00061340; WBPaper00061651; WBPaper00065841
- kpc-1 (Furin-like protease kpc-1): WBPaper00044031
- lag-2 (Protein lag-2): WBPaper00031997
- lgc-38 (Gamma-aminobutyric acid receptor subunit beta): WBPaper00050266
- lgc-53 (Neur_chan_memb domain-containing protein): WBPaper00050525
- lin-41 (Protein lin-41): WBPaper00061922
- lys-1 (Lysozyme-like protein 1): WBPaper00005382
- mapk-15 (Mitogen-activated protein kinase 15): WBPaper00051560; WBPaper00053550 | enriched, WBPaper00061340
- ncr-1 (NPC intracellular cholesterol transporter 1 homolog 1): WBPaper00024550
- nphp-2 (ANK_REP_REGION domain-containing protein): WBPaper00040842 | enriched, WBPaper00061340
- npr-10 (G-protein coupled receptors family 1 profile domain-containing protein): WBPaper00061871
- npr-5 (G-protein coupled receptors family 1 profile domain-containing protein): WBPaper00033064
- oig-1 (Immunoglobulin domain-containing protein oig-1): uncertain
- osm-3 (Osmotic avoidance abnormal protein 3): WBPaper00002154 | enriched, WBPaper00061340; WBPaper00061651; WBPaper00065841
- osm-6 (Intraflagellar transport protein 52 C-terminal domain-containing protein): WBPaper00002980 | enriched, WBPaper00061340; WBPaper00065841
- osm-9 (Ion transport domain-containing protein): WBPaper00002930
- pnc-1 (nicotinamidase): WBPaper00045161 | enriched, WBPaper00061340; WBPaper00061651
- rab-28 (Ras-related protein Rab-28): WBPaper00059362 | enriched, WBPaper00061340
- sax-7 (Fibronectin type-III domain-containing protein;Neuroglian): enriched, WBPaper00061340 | uncertain
- sox-2 (HMG box domain-containing protein;Transcription factor sox-2): WBPaper00047042; WBPaper00048517 | enriched, WBPaper00061340; WBPaper00061651
- spg-20 (Inheritance of peroxisomes protein 1): WBPaper00053550
- srab-12 (Serpentine Receptor, class AB (class A-like)): WBPaper00024667
- srg-5 (Serpentine receptor class gamma-5): WBPaper00053510
- srh-71 (Serpentine Receptor, class H): WBPaper00053510
- srr-7 (Gustatory receptor): WBPaper00053510
- tba-6 (Tubulin alpha chain): WBPaper00036195 | enriched, WBPaper00061340; WBPaper00061651; WBPaper00065841
- tcl-2 (T-cell defective protein 2): WBPaper00005832
- top-1 (DNA topoisomerase 1): WBPaper00040927
- ttll-11 (Tubulin polyglutamylase ttll-11): WBPaper00053343 | enriched, WBPaper00061340; WBPaper00065841
- unc-17 (Vesicular acetylcholine transporter unc-17): WBPaper00044605; WBPaper00049020; WBPaper00060815
- unc-39 (Homeobox protein unc-39): WBPaper00060815 | enriched, WBPaper00061340; WBPaper00065841
- unc-5 (Netrin receptor unc-5): WBPaper00003924
- unc-86 (Transcription factor unc-86): WBPaper00001357; WBPaper00060123; WBPaper00060815 | enriched, WBPaper00061340; WBPaper00061651; WBPaper00065841
- unc-9 (Innexin;Innexin unc-9): WBPaper00034741

Genes expressed here: WBPaper00060123 (12):
ceh-100 ceh-21 ceh-30 ceh-38 ceh-39 ceh-41 ceh-44 ceh-48 ceh-58 ceh-74 ceh-82 ceh-88

Genes expressed here: enriched, WBPaper00061340 (157):
acbp-7, acc-4, agr-1, AH9.6, amt-2, aqp-12, arl-13, bbln-1, bbs-1, bre-1, C02B10.3, C04A11.2, C05E11.3, C05G5.5, C06E7.2, C08F1.8, C09D4.1, C17H12.10, C25E10.5, C29F7.3, C30A5.16, C31H2.14, C33A12.3, C36B1.11, C37C3.17,
C43H6.6, C44B11.1, C54G6.2, C56C10.9, cat-6, ccdc-149, cdka-1, ceh-31, ceh-8, cfap-20, cfap-36, che-13, chtb-3, cka-2, cle-1, cutl-15, D1081.6, dhhc-14, dop-5, dyf-18, dyf-19, dyf-5, dyf-6, dyf-7, dylt-2,
egl-18, F13E9.11, F19G12.11, F19G12.3, F26A1.3, F30F8.5, F36D4.1, F41E7.9, F44E2.10, F45E1.1, F46C5.2, F47D12.7, F48E3.9, F48E8.8, F49H12.3, F53G12.4, F55D12.1, F58A6.2, fbxb-69, fkh-8, fmil-1, gasr-8, glb-23, glr-8, gogo-1,
gst-11, H03A11.2, hhat-2, his-35, hsd-2, K07C11.10, K07F5.8, K11H12.7, kola-3, lagr-1, lfi-1, lgc-47, lhpp-1, M01A8.1, M01D1.12, M03E7.2, M110.9, marc-3, meic-1, mig-39, mks-6, mksr-1, mksr-2, ncam-1, nhr-112,
nhr-143, nhr-154, nhr-44, nhr-50, nhr-55, nhr-63, nlp-48, nlp-6, npr-16, npr-43, npr-6, nrx-1, nssp-32, nssp-56, pdxk-1, pfut-1, pgal-1, R01H2.8, R102.2, ric-19, rig-3, rig-5, rom-2, rop-1, sad-1,
shw-3, sym-3, T10B5.4, talp-3, tbc-7, tmem-107, tmem-138, tmem-17, tmem-218, tpan-1, tps-2, unc-53, W02F12.2, W05H12.1, W06F12.2, W06F12.3, wrk-1, xbx-1, xbx-4, Y102A11A.2, Y102A11A.9, Y17D7B.10, Y38E10A.2, Y50C1A.2, Y54G2A.26,
Y64G10A.7, ZC132.11, ZK287.1, ZK757.2, ZK813.5, ZK816.1, zmp-5

Genes expressed here: enriched, WBPaper00061340; WBPaper00061651; WBPaper00065841 (45):
- arl-3 (ADP-ribosylation factor-like protein 3)
- arrd-28 (Arrestin C-terminal-like domain-containing protein)
- bbs-5 (BBSome complex member bbs-5)
- bbs-8 (Tetratricopeptide repeat protein 8)
- C24A3.1 (Kinesin-like protein;t-SNARE coiled-coil homology domain-containing protein)
- C27A2.8 (Protein sleepless)
- C33A12.4 (TFIP11)
- C41G7.7 (uncharacterized protein)
- C54H2.4 (uncharacterized protein)
- C56E6.4 (Doublecortin domain-containing protein)
- cdkl-1 (Cyclin-dependent kinase-like 1;cyclin-dependent kinase)
- cepr-104.1 (CEntrosomal Protein Related)
- cepr-104.3 (Centrosomal protein CEP104 N-terminal domain-containing protein)
- che-12 (Crescerin-like protein che-12)
- clc-31 (Claudin family protein)
- clec-194 (C-type lectin domain-containing protein)
- cwp-4 (Coexpressed With Polycystins)
- ddn-2 (Protein sleepless)
- ddn-3 (Cysteine-rich transmembrane domain-containing protein)
- F09B12.5 (Low-density lipoprotein receptor-related protein 2)
- F15E6.9 (RING-type domain-containing protein)
- F31F7.2 (VWFA domain-containing protein)
- H12D21.10 (EGF domain-specific O-linked N-acetylglucosamine transferase;Heparan N-sulfatase)
- H13N06.7 (uncharacterized protein)
- ift-20 (Intraflagellar transport protein 20 homolog)
- ift-81 (Intraflagellar transport protein 81 homolog)
- jbts-14 (Transmembrane protein 237 homolog)
- K05F1.13 (C2H2-type domain-containing protein)
- K12B6.4 (Conserved plasma membrane protein)
- nssp-4 (uncharacterized protein)
- nssp-59 (Protein quiver)
- nssp-71 (neuronal small secreted protein)
- nssp-75 (Protein sleepless)
- pacl-1 (Polycystin-Associated Channel-Like)
- poml-1 (PON (paraoxonase) and MEC-6 Like)
- ptp-8 (TYR_PHOSPHATASE_2 domain-containing protein)
- R12H7.4 (G_PROTEIN_RECEP_F2_4 domain-containing protein)
- T01G6.1 (DeHydrogenases, Short chain)
- T06D8.2 (UVR domain-containing protein)
- T08G11.3 (uncharacterized protein)
- T08G5.1 (Titin)
- T10B10.8 (Nucleotide-diphospho-sugar transferase)
- tbb-4 (Tubulin beta-4 chain)
- W07G1.1 (Doublecortin domain-containing protein)
- zchc-1A (Zinc finger C2HC domain-containing protein zchc-1A)

Genes expressed here: enriched, WBPaper00061340; WBPaper00065841 (51):
- bbs-2 (BBSome complex member bbs-2)
- bbs-4 (BBSome complex member bbs-4)
- bbs-9 (Protein pthb1 homolog)
- best-22 (Bestrophin homolog;Bestrophin homolog 22)
- C30A5.10 (uncharacterized protein)
- cah-1 (Alpha-carbonic anhydrase domain-containing protein;Putative carbonic anhydrase-like protein 1)
- CC8.3 (Cysteine-rich transmembrane CYSTM domain-containing protein)
- ccep-290 (uncharacterized protein)
- che-11 (WD_REPEATS_REGION domain-containing protein)
- che-3 (Cytoplasmic dynein 2 heavy chain 1)
- daf-10 (Intraflagellar transport protein 122 homolog)
- degl-1 (DEgenerin Like)
- dyf-1 (Tetratricopeptide repeat protein 30 homolog)
- dyf-13 (Intraflagellar transport protein 56 homolog)
- dyf-2 (WD repeat-containing protein dyf-2)
- egas-4 (EGF-like domain-containing protein)
- egl-23 (Potassium channel domain-containing protein)
- F01E11.3 (uncharacterized protein)
- F40F8.12 (uncharacterized protein)
- F59B10.2 (uncharacterized protein)
- ift-139 (Tetratricopeptide repeat protein 21 homolog)
- ift-74 (Intraflagellar transport protein 74 homolog)
- ifta-1 (Anaphase-promoting complex subunit 4-like WD40 domain-containing protein)
- ifta-2 (Intraflagellar transport associated protein 2)
- iglr-3 (Ig-like domain-containing protein)
- K08F8.7 (MARVEL domain-containing protein)
- lgc-20 (Neurotransmitter-gated ion-channel ligand-binding domain-containing protein)
- mec-6 (Mechanosensory abnormality protein 6)
- mks-1 (MecKel-Gruber Syndrome (MKS) homolog)
- mks-3 (Meckelin)
- mks-5 (Protein fantom)
- nphp-1 (Nephrocystin-1-like protein)
- nphp-4 (uncharacterized protein)
- nssp-65 (Activin_recp domain-containing protein)
- nssp-73 (Activin_recp domain-containing protein)
- osm-1 (Intraflagellar transport protein osm-1)
- osm-12 (BBSome complex member bbs-7)
- osm-5 (Intraflagellar transport protein 88 homolog)
- osta-1 (Organic solute transporter alpha-like protein 1)
- paf-1 (1-alkyl-2-acetylglycerophosphocholine esterase)
- R07E5.17 (uncharacterized protein)
- R102.1 (DUF4440 domain-containing protein)
- spe-49 (Dendritic cell-specific transmembrane protein-like domain-containing protein)
- T02G5.3 (EF-hand domain-containing protein)
- T28F2.1 (L-Fucosyltransferase)
- tank-1 (Poly)
- tctn-1 (Tectonic domain-containing protein)
- tmem-231 (Transmembrane protein 231)
- ttm-5 (Putative sphingolipid delta(4)-desaturase/C4-monooxygenase)
- wdr-60 (WD Repeat protein)
- ZC13.2 (uncharacterized protein)

Genes expressed here: enriched, WBPaper00061340; WBPaper00061651 (24):
C01G5.25 cah-2 clc-6 E02A10.3 F02D8.4 F11A10.6 F14B6.2 F37C4.5 F48E3.2 F59G1.4 fbxa-13 hil-7 inpp-1 mks-2 nhr-213 ptl-1 pugs-4 sto-5 T24A6.7 tbcb-1 tppp-1 ugt-50 Y50D4B.1 Y57E12AR.1

Genes expressed here: enriched, WBPaper00061651 (59):
- avr-14 (Ig-like domain-containing protein;Neurotransmitter-gated ion-channel ligand-binding domain-containing protein)
- B0252.5 (uncharacterized protein)
- best-9 (Bestrophin homolog 9)
- C06B3.6 (DUF3444 domain-containing protein)
- C32D5.8 (protein-disulfide reductase)
- C34B4.3 (G_PROTEIN_RECEP_F1_2 domain-containing protein)
- C49G7.12 (Glycosyltransferase family 17 protein)
- C50D2.6 (CPG4 domain-containing protein)
- cab-1 (Protein cab-1)
- cah-6 (Carbonic anhydrase)
- cepr-104.2 (Centrosomal protein CEP104 N-terminal domain-containing protein;DUF2040 domain-containing protein)
- cla-1 (Protein clarinet)
- crt-1 (Calreticulin)
- cysl-1 (Cysteine synthase 1)
- D1081.4 (GTP-binding protein)
- degl-2 (DEGenerin channel-Like)
- egas-1 (EGF-like domain-containing protein)
- F02E11.7 (Citrate-sodium symporter;MFS transporter;SLC36A1)
- F30A10.3 (Kinase)
- F38B7.3 (PH domain-containing protein)
- F46G11.4 (Inner membrane protein)
- F49E2.5 (Nucleolar protein 16;Translation initiation factor IF-2)
- F54G2.1 (BAI1-associated protein 3)
- flp-16 (GQTFVRF-amide)
- flp-32 (FMRF-Like Peptide)
- flp-5 (GAKFIRF-amide)
- glb-20 (GLOBIN domain-containing protein)
- hex-2 (beta-N-acetylhexosaminidase)
- hot-9 (Homolog of Odr-2 (Two))
- hsp-25 (SHSP domain-containing protein)
- hsp-90 (Heat shock protein 90)
- ins-18 (INSulin related)
- M7.8 (aralkylamine N-acetyltransferase)
- melo-1 (Periphilin-1 C-terminal domain-containing protein;RRM domain-containing protein)
- ndua-8 (NADH dehydrogenase)
- nlp-9 (Neuropeptide-Like Protein)
- nssp-15 (uncharacterized protein)
- nssp-57 (TransThyretin-Related family domain)
- osta-2 (Organic solute transporter alpha-like protein 2)
- parg-2 (Poly(ADP-ribose) glycohydrolase 2)
- pghm-1 (putative peptidylglycine alpha-hydroxylating monooxygenase 1)
- plp-1 (Transcriptional activator plp-1)
- R13H4.5 (F-box domain-containing protein)
- rfip-1 (FIP-RBD domain-containing protein)
- rpl-19 (Large ribosomal subunit protein eL19)
- rps-10 (Plectin/eS10 N-terminal domain-containing protein)
- swt-4 (Sugar transporter SWEET)
- T19D12.6 (Laminin G domain-containing protein)
- T23F2.3 (UPF0057 membrane protein T23F2.3)
- tag-322 (uncharacterized protein)
- tmem-135 (Transmembrane protein 135 homolog)
- tni-1 (Troponin I 1)
- unc-103 (Cyclic nucleotide-binding domain-containing protein;Potassium voltage-gated channel unc-103)
- unc-54 (Myosin-4)
- Y6B3B.7 (Activin_recp domain-containing protein)
- ZC487.1 (ATP-grasp domain-containing protein)
- zip-2 (Transcription factor zip-2)
- ZK1320.13 (Purkinje cell protein 4-like protein 1)
- ZK616.1 (RRM domain-containing protein)

Genes expressed here: enriched, WBPaper00061651; WBPaper00065841 (13):
- C16D9.5 (Alpha-1,6-mannosyl-glycoprotein 6-beta-N-acetylglucosaminyltransferase)
- C18F10.2 (WSN domain-containing protein)
- C18G1.8 (L-Fucosyltransferase)
- C30F2.2 (RING-type domain-containing protein)
- cpna-4 (Copine C-terminal domain-containing protein)
- del-4 (Amiloride-sensitive sodium channel)
- F10E9.1 (uncharacterized protein)
- flp-11 (SPLDEEDFAPESPLQ-amide)
- nekl-4 (Serine/threonine-protein kinase D1044.8)
- nlp-43 (Neuropeptide-Like Protein)
- nssp-14 (uncharacterized protein)
- oac-57 (Acyl_transf_3 domain-containing protein)
- znf-474 (C2HC/C3H-type domain-containing protein)

Genes expressed here: enriched, WBPaper00065841 (77):
aman-3, anr-7, B0496.11, B0563.7, bre-2, C03C11.1, C04E6.12, C05B5.4, C06E1.7, C09H10.4, C16D9.3, C33B4.4, C56E10.3, cng-1, ctg-2, cwp-2, dmsr-6, F02C12.2, F13H10.9, F14D7.8, F22F4.4, F26F2.10, F28B4.4, F28G4.3, F47B8.10,
F57B1.6, F58E6.11, F59A7.14, fbxa-100, fbxa-18, fbxa-88, flp-14, fmi-1, fut-5, fut-6, gei-13, glb-13, glb-28, glc-3, gst-40, gtnt-1, gtnt-10, gtnt-11, ins-1, inx-3, nhr-225, nlp-69, npr-37, npr-45, nssp-66,
nssp-68, nssp-8, nssp-87, oac-19, otpl-4, ptr-25, R03G8.6, R05G6.1, R10E9.2, R12B2.3, R12C12.9, rabr-2, sms-5, snt-5, srd-49, srh-280, T05F1.7, tat-6, tbx-2, warf-1, Y53G8AM.4, Y55F3C.13, Y60A9.1, Y73B6A.2, Y75B8A.33,
ZK1055.2, ZK994.6
